Organism: Mus musculus
Source: MSigDB 2026.2.Mm, GO biological process

Members (8):
- Adamts20 (ADAM metallopeptidase with thrombospondin type 1 motif 20)
- Adamts9 (ADAM metallopeptidase with thrombospondin type 1 motif 9)
- Bcl2 (B cell leukemia/lymphoma 2)
- Gna11 (guanine nucleotide binding protein, alpha 11)
- Gna14 (guanine nucleotide binding protein, alpha 14)
- Gnaq (guanine nucleotide binding protein, alpha q polypeptide)
- Kitl (kit ligand)
- Zeb2 (zinc finger E-box binding homeobox 2)

Gene list: GOBP_REGULATION_OF_MELANOCYTE_DIFFERENTIATION
regulation of melanocyte differentiation
Exact source: GO:0045634
